Organism: Mus musculus
Source: Gene Ontology annotations
Aspect: biological process
Evidence codes: IMP mutant phenotype

Genes annotated directly (2):
- Gdnf (glial cell line derived neurotrophic factor): involved in, IMP PMID:8657307
- Plxna4 (plexin A4): acts upstream of or within, IMP PMID:15814794

GO term: postganglionic parasympathetic fiber development
The process whose specific outcome is the progression of the postganglionic portion of the parasympathetic fiber over time, from its formation to the mature structure. The parasympathetic fiber is one of the two divisions of the vertebrate autonomic nervous system. Parasympathetic nerves emerge cranially as pre ganglionic fibers from oculomotor, facial, glossopharyngeal and vagus and from the sacral region of the spinal cord. Most neurons are cholinergic and responses are mediated by muscarinic receptors. The parasympathetic system innervates, for example: salivary glands, thoracic and abdominal viscera, bladder and genitalia.
Identifier: GO:0021784
Parent terms: is a autonomic nervous system development; part of peripheral nervous system development; part of parasympathetic nervous system development
